actomyosin contractile ring assembly
Saccharomyces cerevisiae S288C, Gene Ontology annotations

The process of assembly of a ring composed of actin, myosin, and associated proteins that will function in cytokinesis.

Identifier: GO:0000915
Synonyms: contractile ring assembly; cytokinesis, actomyosin contractile ring assembly
Parent terms: is a assembly of actomyosin apparatus involved in cytokinesis; is a actomyosin contractile ring organization
Child terms with annotated genes: mitotic actomyosin contractile ring assembly (12); actomyosin contractile ring assembly actin filament organization (1)
Aspect: biological process
Evidence codes: IBA biological aspect of ancestor; IEA electronic annotation

Genes annotated directly (4):
- SPR28 (septin SPR28): involved in, IBA
- CDC11 (septin CDC11): involved in, IBA
- MYO1 (myosin 1): involved in, IEA
- SHS1 (septin SHS1): involved in, IBA

Further genes annotated to more specific terms (10):
BNI1, BNR1, CDC12, HOF1, IQG1, MLC1, PFY1, RVS167, TPM1, TPM2
